Gene set: Eosinophilic esophagitis
Species: Homo sapiens
Database: Enrichr library DisGeNET
Set type: genes associated with a disease
Resource: https://www.disgenet.org

Genes (79):
ANKRD27, ATP12A, ATP4A, BCL11A, BDNF, CAMP, CAPN14, CAPN5, CCDC81, CCL11, CCL18, CCL26, CCR3, CCR8, CD1D, CEP295NL, CHIA, COL8A2, CPA3, CPA4, CRLF2, CSF2, DCC, DEFB103A, DEFB103B,
DEFB4A, DEFB4B, DNM1, DSG1, EMSY, EPX, FGF9, FKBP4, FKBP5, FLG, FST, GABPA, GRM5, HBS1L, HSF2BP, IFNG, IL13, IL15, IL15RA, IL18, IL32, IL33, IL4, IL5, KIF17,
KITLG, LTC4S, MID1, MIF, MIR223, MIR375, MYB, NFE2L2, OSM, PSEN1, S100A7, SAFB, SIGLEC8, SLC3A2, SLC67A1, SMAD2, SPINK5, SPRR3, STAT6, TGFB1, TIMP2, TNFRSF14, TNFRSF4, TNFSF10, TRPV1,
TSLP, VCAM1, WDR36, XKR6
